# nucleus (part 4 of 4)

Organism: Drosophila melanogaster
Source: Gene Ontology annotations
Aspect: cellular component
Further genes annotated only to more specific terms: 533
Evidence codes: EXP inferred from experiment; HDA high-throughput direct assay; IBA biological aspect of ancestor; IC inferred by curator; IDA direct assay; IEA electronic annotation; IGI genetic interaction; IMP mutant phenotype; IPI physical interaction; ISM sequence model; ISS sequence or structural similarity; NAS non-traceable author statement; TAS traceable author statement

A membrane-bounded organelle of eukaryotic cells in which chromosomes are housed and replicated. In most cells, the nucleus contains all of the cell's chromosomes except the organellar chromosomes, and is the site of RNA synthesis and processing. In some species, or in specialized cell types, RNA metabolism or DNA replication may be absent.

Genes annotated directly, continued:
- CG11617: is active in, IBA | located in, HDA PMID:26896675; IEA
- Trl: is active in, IDA PMID:33720012; IDA PMID:41758946; IBA | located in, IDA PMID:11024164; IDA PMID:14630938; IDA PMID:18367161; IDA PMID:7504178; 3 more
- Parg (Poly(ADP-ribose) glycohydrolase): is active in, IBA | located in, EXP PMID:16219773; EXP PMID:17827147; EXP PMID:19229318; EXP PMID:22242017; 4 more
- Dref: is active in, IBA | located in, IDA PMID:12459787; IDA PMID:19136464
- ZIPIC: is active in, IBA | located in, EXP PMID:25342723; IEA
- coil: located in, EXP PMID:19158395; IEA
- Polr2J: located in, NAS PMID:33274328; IEA
- Rm62: is active in, IBA | located in, IC PMID:15492211; IDA PMID:21300896; HDA PMID:25294944; ISS; 1 more
- Rbbp5: located in, IDA PMID:21694722; IEA
- Mettl3: is active in, IBA | located in, IDA PMID:21873203; IDA PMID:27919077; EXP PMID:27919081; IDA PMID:28675155; 3 more
- tay (tay bridge): located in, IDA PMID:24348264
- Ino80: located in, IDA PMID:16618800; HDA PMID:25294944; IEA
- CG4282: is active in, IDA PMID:41758946; IBA | located in, IEA; ISS
- Aven: located in, IDA PMID:21368576
- zf30C (zinc finger protein 30C): is active in, IBA | located in, IDA PMID:21764853; IEA
- TfIIA-L: located in, IDA PMID:7958898; IDA PMID:8224849; IEA
- pros: is active in, IBA | located in, IDA PMID:10903176; IDA PMID:11262236; IDA PMID:12791270; EXP PMID:1540176; 8 more
- U2af38: located in, IC PMID:15492211; IDA PMID:9632785; IEA
- Scr (Sex combs reduced): located in, IDA PMID:10398683; IEA
- ham: is active in, IBA | located in, IDA PMID:12193790; TAS PMID:12744843; IEA
- cad (caudal): is active in, IBA | located in, IDA PMID:10202159; IDA PMID:2433048; IEA
- Syp (Syncrip): is active in, IBA | located in, IDA PMID:25171822; IDA PMID:25171887; IDA PMID:37882771
- Taf12: located in, IDA PMID:16980620; IDA PMID:21764853; IDA PMID:8276241; IEA
- Tet: is active in, IBA | located in, IMP PMID:25936838
- mip130 (Myb-interacting protein 130): is active in, IDA PMID:17403774 | located in, NAS PMID:15545624; HDA PMID:25294944; NAS PMID:28522430; IEA
- vg: is active in, IBA | located in, IDA PMID:1752439; IDA PMID:9869635; IDA PMID:9869643; IEA
- ACOX1: located in, EXP PMID:32169171; IEA
- His1:CG33852 (histone H1): is active in, IBA | located in, EXP PMID:17827147; IEA
- pds5: is active in, IBA | located in, IDA PMID:17909832; IEA
- bab2: is active in, IBA | located in, TAS PMID:11973274; IDA PMID:12954775; IEA
- rl: is active in, IBA | located in, IDA PMID:11782402; IDA PMID:12963110; IDA PMID:1378625; IDA PMID:16308331; 7 more
- B-H1 (BarH1): is active in, IBA | located in, IDA PMID:14573515; IEA
- tio: is active in, IBA | located in, IDA PMID:19097089; IEA
- CG18081 (uncharacterized protein): is active in, IDA PMID:41298547 | located in, IEA
- Elba2: located in, IDA PMID:23240086; IDA PMID:25561495; IEA
- Klp67A: is active in, IBA | located in, IDA PMID:15252134; IDA PMID:15958489; IDA PMID:20814910
- Sry-beta: is active in, IBA | located in, IDA PMID:2081456; IEA
- His1:CG33831: is active in, IBA | located in, EXP PMID:17827147; IEA
- Polr1A: located in, NAS PMID:33274328
- mago: located in, IDA PMID:11691839; IDA PMID:11743026; EXP PMID:12730685; IDA PMID:17628520; 2 more
- Elp6: located in, IEA; ISS PMID:22645656
- l(2)dtl: is active in, IBA | located in, IDA PMID:22722696
- mbm: located in, IDA PMID:15375215
- JMJD5: is active in, IBA | located in, EXP PMID:28701701; EXP PMID:29339751; ISS; IEA
- Ada3: located in, IDA PMID:16428443; IDA PMID:16980620; IDA PMID:21764853; IDA PMID:22426530; 2 more
- nvy: is active in, IBA | located in, IDA PMID:16168983; IEA
- His2A:CG33841: is active in, IBA | located in, IDA PMID:10801889; EXP PMID:17827147; IEA
- Rcd5: located in, IDA PMID:16618800; IDA PMID:18042462; IDA PMID:18798690; IDA PMID:20620954
- osa: located in, IDA PMID:9271118; IEA
- Slbp (Stem-loop binding protein): located in, IDA PMID:11157774; IDA PMID:14999087; IEA
- Map60: is active in, IBA | located in, IDA PMID:14996941; IDA PMID:9247191
- Polr1E: located in, NAS PMID:33274328
- Alh: is active in, IBA | located in, IDA PMID:11165485; IDA PMID:12482966; IEA
- Hrb98DE: is active in, IBA | located in, IDA PMID:22453833; HDA PMID:25294944; IEA
- Polr2C: located in, IDA PMID:18158896; NAS PMID:33274328; IEA
- E(spl)m5-HLH: is active in, IBA | located in, IDA PMID:8078474; IEA
- dl: is active in, IBA | located in, IDA PMID:11943764; IDA PMID:12556495; EXP PMID:14638854; IDA PMID:14654000; 11 more
- ocn: located in, IDA PMID:11319264
- Gadd45: is active in, IBA | located in, IDA PMID:18039880; IEA
- Rbf2: located in, NAS PMID:15545624; IEA
- YL-1: located in, IDA PMID:15528408; NAS PMID:32432549; IEA
- Hrb87F: is active in, IBA | located in, IDA PMID:10984439; IC PMID:15492211; IEA
- unpg: is active in, IBA | located in, IDA PMID:8582298; IEA
- mub: is active in, IBA | located in, IC PMID:15492211
- MED14: located in, NAS PMID:11090137; IEA
- Polr2D: located in, NAS PMID:33274328; IEA
- MrgBP: located in, NAS PMID:32432549; IEA
- RpS3: is active in, IBA | located in, EXP PMID:25858587; IDA PMID:7929231; EXP PMID:8641296; IEA
- PolH: is active in, IBA | located in, IDA PMID:24553286; IEA
- Camta: is active in, IDA PMID:17110341; IBA | located in, IDA PMID:11925432; IDA PMID:17537720; IEA
- Nelf-A (Negative elongation factor A): located in, IDA PMID:15741180; IDA PMID:20534440; IEA
- sima: is active in, IBA | located in, IDA PMID:12215541; IDA PMID:16278294; IDA PMID:19587118; IEA
- spt4: located in, IDA PMID:15056674; IDA PMID:20534440; IEA
- Caf1-180: is active in, IBA | located in, IDA PMID:17916346; IEA
- retn: is active in, IBA | located in, IDA PMID:10477301; IDA PMID:12141428; IDA PMID:8622680; IDA PMID:9774673; 1 more
- alphaTub67C: located in, HDA PMID:24292889
- Polr2H: located in, NAS PMID:33274328; IEA
- MED17: located in, NAS PMID:11090137; IDA PMID:12021283; IDA PMID:12556495; IEA
- Usp47: is active in, IBA | located in, IDA PMID:18160715; IEA
- jigr1: is active in, IBA | located in, IEA; ISM PMID:16648585
- TH1: located in, IDA PMID:15741180; IDA PMID:20534440; IEA
- His2A:CG33847: is active in, IBA | located in, IDA PMID:10801889; EXP PMID:17827147; IEA
- htk: is active in, IBA | located in, HDA PMID:25294944; IDA PMID:31142544; IEA
- HLH54F: is active in, IBA | located in, IEA; ISS PMID:20736287
- Rox8: located in, IC PMID:15492211
- Elba3: located in, IDA PMID:23240086; IEA
- Br140: is active in, IBA | located in, EXP PMID:27198229; IEA
- phol: located in, IDA PMID:16618800; IEA
- PolE4: is active in, IBA | located in, EXP PMID:19150446; IEA
- Pur-alpha: is active in, IBA | located in, IDA PMID:17698009; IDA PMID:22614836
- wek: is active in, IDA PMID:41758946 | located in, IDA PMID:16782008; IEA
- SMC3: located in, NAS PMID:19308700; NAS PMID:27291057; IEA
- RPA1: located in, IDA PMID:7649375; IEA
- Caper: located in, IC PMID:15492211; IEA
- REPTOR-BP: is active in, IBA | located in, IDA PMID:25920570; IEA
- Pdk1: located in, HDA PMID:26896675
- bs: is active in, IBA | located in, IDA PMID:15239956; HDA PMID:26896675; IDA PMID:7600954; IEA
- Sf3b6: located in, EXP PMID:18981222; IEA
- Cpsf6: located in, IC PMID:15492211; HDA PMID:26896675; IDA PMID:29606597; IEA
- flw: is active in, IDA PMID:39032490; IBA
- CoRest: located in, IDA PMID:15306652; IEA
- Arp6: located in, NAS PMID:32432549; IDA PMID:9378752; IEA
- sud1: located in, IDA PMID:24550463; IEA
- trh: is active in, IBA | located in, IDA PMID:21693579; IEA; ISS PMID:8557189; ISS PMID:8557198
- PolD3: located in, IDA PMID:31100062; IEA
- Cdc7: is active in, IBA | located in, NAS PMID:25451925; IDA PMID:29746464; ISS PMID:25451925
- B-H2: is active in, IBA | located in, IC PMID:14573515; IEA
- su(sable): located in, EXP PMID:11027289; EXP PMID:1703632; EXP PMID:9121479; IEA
- rngo: located in, IDA PMID:21444692; HDA PMID:24292889
- eyg: is active in, IBA | located in, IDA PMID:15973436; IEA
- rec: is active in, IBA | located in, TAS PMID:10872463; EXP PMID:36355348; IEA
- ZAP3: is active in, IBA | located in, HDA PMID:25294944; IEA
- Eip63F-1: located in, IDA PMID:10978288
- REG: colocalizes with, IDA PMID:12662925 | located in, IDA PMID:11027688
- Roc1b: is active in, IBA | located in, IEA; ISS PMID:12062088
- Lpt: is active in, IDA PMID:22569554 | located in, IEA
- CycB3: is active in, IBA | located in, IDA PMID:9851980; IEA
- Su(Tpl): located in, EXP PMID:11689450; EXP PMID:22195968; HDA PMID:25294944; IEA
- His2A:CG33865: is active in, IBA | located in, IDA PMID:10801889; EXP PMID:17827147; IEA
- Chrac-14: located in, EXP PMID:10856248; IDA PMID:11447119; EXP PMID:18327268; IDA PMID:22426530; 2 more
- msi: located in, IDA PMID:10495274; IDA PMID:8043282; IEA
- numb: located in, EXP PMID:2752427; IEA
- rhi: is active in, IDA PMID:36193674 | located in, IDA PMID:16103923; IDA PMID:19732946; EXP PMID:24906153; EXP PMID:25613572; 1 more
- MBD-R2: located in, IDA PMID:18042462; IDA PMID:20620954; IEA
- rept: located in, IDA PMID:11080158; IDA PMID:15528408; IDA PMID:16618800; NAS PMID:32432549; 1 more
- ash2: located in, EXP PMID:17466076; IDA PMID:21694722; EXP PMID:23197473; IDA PMID:8889525; 1 more
- Rpt4: located in, IDA PMID:23077212; IEA
- Sumo (Small ubiquitin like modifier): is active in, IBA | located in, IDA PMID:18367553; IDA PMID:19529778; IDA PMID:19750210; IEA
- CG8209: located in, HDA PMID:24292889
- eEF1gamma: is active in, IBA | located in, IDA PMID:19841092; IEA
- WASp: located in, IDA PMID:22275148; IEA
- mora: located in, IDA (existence overlaps mitotic interphase) PMID:31907206; IEA
- Nipped-B: located in, IDA PMID:15060134; IDA PMID:17909832; IDA PMID:20696838; IEA
- Sgf29: located in, IDA PMID:16980620; EXP PMID:20008933; IDA PMID:21764853; IDA PMID:22426530; 3 more
- tomb: is active in, IDA PMID:21570388; IBA | located in, IDA PMID:17403774; IEA
- insv: is active in, IBA | located in, IDA PMID:21765394; IDA PMID:23468431; IDA PMID:25561495; IEA
- Fsn: located in, EXP PMID:17697379; IDA (part of invertebrate nurse cell; part of oocyte) PMID:20123973; IDA PMID:20123973; IEA
- rn: is active in, IBA | located in, IDA PMID:18653560; IDA PMID:26497147; ISS; IEA

Genes annotated directly: located in, ISS (71):
Acph-1, Ak1, c12.1, CG10214, CG10376, CG10631, CG11050, CG11333, CG1142, CG11563, CG11811, CG14210, CG14297, CG14322, CG15120, CG15432, CG17059, CG17349, CG17598, CG18605, CG3008, CG30467, CG31140, CG31673, CG32264,
CG3356, CG34015, CG34354, CG34404, CG3663, CG4766, CG5056, CG5087, CG5111, CG5181, CG5913, CG6171, CG7115, CG8001, CG8031, CG8531, CG9062, CG9328, CG9452, chico, Ciz1, Ddx1, Dph3, Fam92, Gk1,
Gk2, HERC2, Herc4, Lsm12a, mab-21, Mau2, mura, Nadk1a, Nadk1b, Nt5c, Nuak, Oga, primo-1, RIOK1, RNF220, Rsph1, sba, sff, sinah, Stlk, Ufd4

Genes annotated directly: is active in, IBA | located in, IEA (439):
Dek, His3.3A, Pus1, His4:CG33909, sug, CG11700, His2B:CG33868, Ets65A, CG8219, His4:CG33893, NfI, Neu2, eg, az2, Kah, nab, ftz, Oli, Hmr, His2B:CG33896, Cpsf160, Sox102F, His4:CG33887, Hmx, CG13185,
His4:CG33885, p38b, Sox21b, CG8924, row, Caf1-105, HmgZ, Fen1, Ets96B, His3:CG31613, Cul5, wor, CG7099, Prosbeta2, E(spl)m8-HLH, His4:CG33873, CG3726, NK7.1, CG4896, Ubi-p63E, His3:CG33815, disco-r, enok, CG8765, CG4328,
CG3708, CG42299, luna, His2B:CG33886, CG11504, grn, Arts, Irbp18, net, His2B:CG33890, His3:CG33842, CG6765, Optix, Rfx, Prosalpha4, l(3)neo38, His3:CG33818, Prosbeta4R2, His1:CG33801, CG7386, mid, His3:CG33851, His3:CG33806, CG8119, His4:CG33869,
CG7236, CG42726, zen2, Rpn13R, Bin1, His1:CG33858, CG6418, CG16790, Hesr, cyc, drosha, obe, His3:CG33860, Prosalpha1, Prosbeta7, gem, E(spl)mdelta-HLH, FoxP, CG42588, CG12877, E(spl)m3-HLH, dmrt11E, His4:CG33903, Naa40, Cmpk,
CG10274, Brd7-9, Lmx1a, His2B:CG17949, CG12259, hbn, CG8089, CG32006, Pof, lms, pcm, knrl, Atf6, Prosalpha5, His3:CG33854, sr, Apl, His3:CG33803, Prosalpha4T1, RpS27A, CG7745, bsf, His2B:CG33902, Rx, CG18599,
dmrt99B, hng3, Opbp, Vsx2, His4r, CG7368, CG13123, CG11294, CG1792, CG6013, Adk2, DNAlig3, aurA, Cdk1, trsn, CG32772, CG6683, kin17, CG6654, His2A:CG33853, CG8117, Tcs5, Ubi-p5E, CG11723, His2B:CG33870,
CG8611, Noa36, CG9876, Ube4B, Prosbeta5, His2B:CG33906, CG10366, CG10348, Pep, CG30122, Usp39, kni, CG6276, hng1, HLH3B, Prosbeta5R2, E(spl)m7-HLH, fd19B, CG10209, CG15011, slp2, CG15696, His2A:CG33856, His3:CG33812, Su(var)3-9,
kn, fd102C, CG6163, Prosalpha4T2, CG7379, His4:CG33891, zen, Rad17, CG32532, Fancl, CG2765, Cdk12, BHD, RunxA, His3:CG33821, His4:CG31611, CG9948, His1:CG33834, Sox100B, His1:CG33855, XRCC1, CG42304, CycC, CG9915, mute,
nerfin-1, Prosbeta2R1, bigmax, btd, Ets97D, Cul2, CG7786, pps, hng2, hrg, His2B:CG33898, snama, His4:CG33875, His3.3B, His3:CG33857, mnb, His4:CG33897, Karybeta3, E5, CG12010, CG1647, E(var)3-9, CG32767, Nmd3, mirr,
CG4709, Trmt61, Tnpo, Jasper, His2B:CG33872, CG6144, His2B:CG33908, CG8159, nonA-l, Prosbeta1, amos, eco, CG4887, BtbVII, ssx, prage, ear, Lim3, Sidpn, Bub1, CG10959, Roc2, His2B:CG33880, fd3F, pad,
mahj, Srrm234, sm, Nxf3, CycK, His4:CG33889, Adk1, His3:CG33824, Hr96, sqz, CG15142, Usf, Ogg1, CG7907, Trax, dati, inv, His3:CG33830, Dcps, al, Prosbeta5R1, Set8, CG13599, RYBP, His3:CG33848,
nerfin-2, His3:CG33833, mh, dsf, ADD1, RpL40, Lim1, Glut4EF, bbx, RunxB, nom, Plzf, His4:CG33905, Prosbeta2R2, Ets21C, toy, CG42300, CG5013, CG4049, His3:CG33839, Prosbeta3, lmgA, Aef1, His2A:CG33859, CG10431,
CG3328, CG42366, Prosbeta6, Cbp80, CG11085, prg, His4:CG33877, CG1965, tll, CG2006, CG34367, His2B:CG33876, l(3)L1231, Maf1, CG6118, CG6800, CG14480, CG12768, Fer2, His3:CG33827, CG14718, exex, CG14441, C15, His4:CG33883,
Mitf, CG4404, FoxK, Achl, His4:CG33881, fd96Ca, His3:CG33863, His4:CG33907, jim, ago, CG17168, His2B:CG33900, Gem2, gro, dmrt93B, CG15812, His2B:CG33884, mus81, His2B:CG33904, wrd, Cdc2rk, phr6-4, fd96Cb, Mob2, BubR1,
Six4, CG9727, fru, His2B:CG33882, TrxT, Trmt6, NFAT, CG9119, His2B:CG33894, baf, fd59A, CG12605, Prosalpha7, CG42526, His3:CG33809, His4:CG33901, cato, Drgx, His3:CG33845, His4:CG33871, HLH4C, SA2, fuss, mil, Prosbeta4R1,
Brf, svp, CG15725, Cul3, NSD, DNAlig1, aqz, Rev1, His2B:CG33874, ASPP, maf-S, CHES-1-like, CG10949, Doc1, Phf7, His3:CG33866, Set, Ptip, CG3815, His4:CG33879, Nnp-1, twin, CG3226, lov, Mondo,
CG11403, PHDP, CG34376, meep, His1:CG33861, brwl, Pitslre, btn, tou, cbc, His2B:CG33910, ranshi, Prosbeta4, CG10600, Tdg, CG5446, His2B:CG33878, CG1575, CG13367, CG3919, Snm1, Aptx, CG2652, His1:CG33807, CG6833,
RagC-D, Prosalpha3T, Fer1, His4:CG33895, His2B:CG33888, H15, CG17807, His3:CG33836, Adk3, His2B:CG33892, Ets98B, bun, His4:CG33899, Su(var)2-1

Genes annotated directly: is active in, IBA (422):
CG12321, Ufsp2, SAK, CG8414, Ubc2, Ipk1, Rhau, CG8509, CG7988, Vhl, CG15014, Hsp23, CG5543, CG14073, fliI, Rack1, LTV1, PhKgamma, CG10375, Drak, faf, CG4338, Hsp70Ba, CG7409, NiPp1,
Naam, Hsp70Ab, CG7148, TpnC25D, Hsp70Bb, slmb, POLDIP2, CG5790, flip, CG2694, CG13994, aub, eIF6, Rep, Hsc70-3, CG14207, CG8892, CG11597, CG7182, Cbp53E, CG7706, CG2321, alphaKap4, Urm1, alph,
lin-28, yps, BRWD3, CG11858, PolZ2, CG11322, Rbp4, nsr, CG5071, Pp1alpha-96A, Sou, CG17233, CG11980, Pdcd4, SkpE, Tengl1, CG13131, CG6026, CG4461, Incenp, eIF4H1, CG31960, wdb, CG10584, CG9286,
CG14431, bsd, CG13133, Non2, CG11275, CG3819, CG13300, CG14174, AnxB10, Fign, Hsp22, casp, Chchd2, CG14540, stv, CG30428, Hou, SkpD, Hsc70-2, loqs, Rpn12, Art3, CG7044, Rchy1, Pka-C1,
Lime, loco, CG13526, bru2, Dyrk2, Dbp80, pie, CG32568, CG4661, qkr54B, PDCD-5, Kaz, CG15800, PolZ1, CG8204, Nek2, smp-30, tbrd-1, CG15912, CG43295, CG4021, CG5292, l(3)psg2, CG33672, CG12129,
CG40191, Smyd4-3, Reg-2, bel, CG3927, Hsp26, Hen1, Gcna, Pp1-13C, SkpC, gammaTub37C, Cks85A, Tob, Mabi, SkpF, Pk34A, Eip63E, mTor, IP3K1, Tif-IA, Tgs1, CG2182, CG5412, CG8950, orb,
CG3437, tun, CG6839, LSm-4, Ipk2, mahe, CG12725, Sobp, Srpk79D, CG7768, Cul6, CG15439, lig, Hsp67Bc, koko, CG5846, Lrpprc2, CG11454, CG4281, pre-lola-G, Rpn7, Gcn2, alc, Uba3, RacGAP84C,
PPYR1, fal, SmydA-5, Nufip, PpD6, CG8326, CG11658, CG16863, Patr-1, CG14131, Hsp67Ba, Isha, CG7058, CG14118, CG12362, Dbp73D, Pp1-87B, Bruce, PPP4R2r, Noc1, CG14120, Trm1, CG12917, Sik2, Pus7,
Uev1A, I-3, CG15027, Arp10, CG1463, Smyd3, Regnase-1, CG10177, CG10927, Ripalpha, Rpn2, CG2574, CG42360, mRpL44, CG32075, CG13088, Pomp, HINT1, CG32797, CG43089, CG5445, gammaTub23C, Ip6k, fabp, Usp16-45,
CG4612, Pngl, CG9588, Yod1, Cand1, pum, pll, CG31715, RagA-B, CG8149, Samuel, Rpn12R, RAF2, Hsp68, p120ctn, LIMK1, Cap-H2, CG6420, CG9346, tara, CG10038, AnxB11, CG7544, SmydA-8, CG10384,
Oda, CG5149, Usp12-46, fid, Cdk5, CG3491, Imp, Pus10, CG11596, CG9962, TpnC73F, CG3045, CG15914, cdi, CG4553, TpnC47D, RanGAP, Sap47, fbl, Hsp70Bbb, CG8833, CG32110, AGO3, ubl, orb2,
CG12147, Cdk2, Ranbp21, Mob3, dlt, SmydA-2, Msh6, CG16903, SLIRP2, tub, Tengl2, CG3594, hiw, Tengl3, Art1, CG33346, CycG, CG15710, Sid, Rpn11, Fs(2)Ket, Uba1, Plap, CG1674, CG14200,
mei-218, ko, CG6443, CG14543, fmt, CG4497, Fmr1, CG14062, CG6961, PRL-1, CG6770, Lk6, CG33722, Asator, CG31007, Nos, bru3, SLIRP1, CG7094, PEK, DUBAI, CG6153, CG33230, Grx3, CG13926,
CG7512, CG13293, Rpn1, Hsp70Bc, PIP82, CG2104, eIF4H2, TpnC4, aurB, CG33217, PsGEF, CG42724, CG8891, Dyrk3, Tengl4, CG13344, Ube4A, Kap-alpha1, Erk7, CG17528, jub, dec, Coq7, CycD, Cks30A,
Taldo, Ref2, azot, CG6693, CG12069, CG17493, tut, l(2)efl, smid, CG13627, SCCRO3, CG31802, vas, png, Kap-alpha3, CG5800, CG34386, CG5440, SkpB, wde, IP3K2, CG9541, CG7183, Trmt112, CG18213,
CG2063, pch2, p38c, CG11839, CG18259, CG5098, MESR3, noc, SmydA-3, hdm, l(1)G0004, CG9288, PSMG1, CG10077, CG42784, Ppcs, rswl, CG31957, l(2)gd1, Sik3, qkr58E-2, CG42382, ecd, Mps1, Arpc2,
Exd2, AIMP3, Usp30, AnxB9, Cdk4, AlkB, CG15478, Pka-C2, CG3473, CG14130, CycJ, shep, Myt1, Rpn9, Hsp70Aa, TpnC41C, SkpA, CG43058, CG14443, Nbr, csul, CG32845

Genes annotated directly: located in, IEA (409):
abs AIMP2 Alg-2 alien APC4 ari-2 Arpc1 Arpc3A Atg17 Atx-1 aust Bap170 barc BCAS2 Bdp1 Bicra BigH1 borr Brms1 Bub3 Bx42 cag can Cdc5 CG10324
CG10333 CG10347 CG10465 CG10565 CG10694 CG10903 CG10904 CG10907 CG11030 CG11164 CG11334 CG11417 CG11586 CG11710 CG11970 CG12099 CG12104 CG12155 CG1231 CG12477 CG12498 CG12609 CG12659 CG12674 CG12744
CG12909 CG13097 CG13148 CG13197 CG13204 CG13473 CG13474 CG13775 CG13807 CG13894 CG13895 CG14013 CG14017 CG1421 CG14220 CG14362 CG15160 CG15336 CG15435 CG15601 CG15772 CG1620 CG1622 CG16779 CG17010
CG17187 CG17294 CG17440 CG17698 CG17768 CG17816 CG18004 CG18171 CG18787 CG1894 CG2021 CG2685 CG2972 CG30349 CG30403 CG31109 CG31111 CG31115 CG31457 CG31550 CG31627 CG3163 CG31875 CG32095 CG32104
CG32202 CG32281 CG32344 CG32409 CG32548 CG32812 CG32856 CG32971 CG33017 CG3335 CG3347 CG33695 CG3386 CG33981 CG34001 CG34031 CG3408 CG34149 CG34159 CG34195 CG34224 CG3430 CG34334 CG3436 CG3448
CG3511 CG3515 CG3528 CG3704 CG3732 CG40228 CG42355 CG42374 CG4291 CG43088 CG43342 CG43347 CG4364 CG43736 CG44271 CG4617 CG46383 CG46428 CG46439 CG4768 CG4806 CG4849 CG4935 CG5033 CG5180
CG5199 CG5347 CG5521 CG5877 CG5986 CG6015 CG6244 CG6610 CG6674 CG6686 CG6724 CG7006 CG7352 CG7457 CG7546 CG7556 CG7728 CG7741 CG7841 CG7974 CG7985 CG8138 CG8281 CG8289 CG8301
CG8435 CG8939 CG9143 CG9213 CG9300 CG9344 CG9636 CG9667 CG9776 CG9899 Clbn Clp Cnot4 cocoon Cpsf100 Cpsf5 Cpsf73 Crg-1 CRIF Cse1 CSN1a CSN1b CSN3 CSN4 CSN5
CSN6 CSN7 CSN8 CstF50 CstF64 Ctf4 Cwc25 cyp33 Cypl d4 dbr Dbx DCP2 Det Dhit Dim1 Dlip1 dmt Dna2 Dnaaf4 DNAlig4 dpy Dpy-30L2 Drep4 drm
dsh Dus1 Eaf ebd1 ebd2 ebo Eip78C elm Elys Enoph Ercc1 escl fbp FBXO11 fs(2)ltoPP43 Gem3 gig Gld2 H H2.0 Hat1 HDAC11 HDAC6 Hel89B HemK2
HIP HIP-R hoip HP1e HP1Lcsd Hph HSPBAP1 htt Hus1-like Ice1 Ice2 icln Impbeta11 Irbp kri kto Ku80 l(1)10Bb l(2)09851 l(2)34Fd l(2)37Cd Larp7 Lhr Lmpt LS2
LSm3 LSm7 LysRS Mad1 mei-9 mei-S332 mei-W68 Mfap1 mia Mkrn1 Mlh1 mms4 MTA1-like Mtap Mtr4 mu2 mus101 mus201 mus312 Mybbp1A Naa20A Ndc80 neur nht noi
Not1 Not10 Not3 Ns2 Ntf-2 Ntf-2r Nup133 Nup160 Nup43 Nup50 OdsH otp Oxp PAN2 Pbp49 Pbp95 Pcf11 pdm3 pim Pkn Pnn PNUTS PolE2 polybromo Pop2
Prosalpha1R Prosalpha2 ProtB Prp19 Prp31 Prp40 Prp4k Prp8 Rad51D RanBP3 Ravus Rbm13 Rcd-1 ref(2)P RhoGAP93B RnpS1 RPA2 RpLP0 Rpn5 Rpt2 Rpt3 Rpt3R Rpt4R Rpt5 Rpt6R
Rrp47 sa Sap130 Sap30 Sas10 Sbds sds22 Secp43 Sf3a2 Sf3b2 sip1 Skadu Skp2 slx1 SMC2 Smg5 Smr Smug Snrk sordd1 sordd2 SP555 Spf45 spn-A spn-B
spn-D Spx Sse sta stil su(f) swa Swt1 Taf13 Taf7 Taf8 Tcs3 Tcs6 TFAM TfIIA-S-2 timeout Tis11 tn tplus3a Traf6 Tsr1 tth TyrRS U2A U3-55K
unc-4 Upf3 Usp15-31 Wdr37 wge ytr Zcchc7 ZnT49B Zw10

Genes annotated directly: located in, ISS; IEA (52):
Elp4 NO66 Snp CG6220 CG3224 SelR CG4045 sxc CG10341 Noc3 fus PolI CG14803 Ranbp16 CG34183 Elp1 Uba5 CNBP CG4360 Pif1 Sbat e(y)2b l(2)k01209 Elp2 Cdc14
CG8478 CG5641 CG5245 CG2691 CG31224 Slu7 RpL11 SmD2 CG12343 CG30291 l(3)73Ah CG12713 CG10947 CG7747 CG11964 HHEX Fancm Naa30A cactin CG13369 RpL5 CG7691 SmF CG12769 Pyroxd1
ECSIT Noc2

Genes annotated directly: is active in, IBA | located in, ISS (39):
Art2 Art6 Art9 Boh1 CG11906 CG12054 CG13001 CG1663 CG17249 CG18011 CG2218 CG31008 CG42383 CG42458 CG5708 CG5757 CG5828 CG6791 CG6843 CG7423 CG8565 CG8569 CG8858 Hsc70-1 MAGE
MAPk-Ak2 mrj Nil nonC Pask Pp1-Y2 PpD5 Rai1 rdgC RIOK2 SRPK trbd Usp1 Zpr1

Genes annotated directly: is active in, IBA | located in, ISS; IEA (68):
Adi1, Awh, cass, CDK2AP1, cerv, CG1024, CG10462, CG10543, CG10555, CG11398, CG11456, CG12071, CG12236, CG12299, CG1233, CG13287, CG14655, CG15269, CG1602, CG17202, CG17219, CG17385, CG18262, CG2116, CG2120,
CG2129, CG3065, CG31612, CG3407, CG3847, CG42741, CG42830, CG4374, CG4496, CG6179, CG7101, CG7987, CG8944, CG9609, CG9932, Elp5, Fer3, Haspin, Hinfp, Hmg-2, Klf15, L, ldbr, Mapmodulin, mus301,
Nedd8, nmo, Nse1, Phax, Phs, PNKP, Prdm13, Pten, qjt, Rnmt, RtcB, sens-2, SMC5, SMC6, tos, Ufm1, Xbp1, Zmynd8

Genes annotated directly: is active in, IBA | located in, IEA; ISS (49):
- CG10147 (uncharacterized protein)
- CG10654 (uncharacterized protein)
- CG10669 (uncharacterized protein)
- CG11695 (uncharacterized protein)
- CG11696 (uncharacterized protein)
- CG11902 (uncharacterized protein)
- CG12219 (uncharacterized protein)
- CG12942 (uncharacterized protein)
- CG14667 (uncharacterized protein)
- CG14710 (uncharacterized protein)
- CG14711 (uncharacterized protein)
- CG15073 (uncharacterized protein)
- CG1529 (uncharacterized protein)
- CG17328 (uncharacterized protein)
- CG17359 (uncharacterized protein)
- CG17568 (uncharacterized protein)
- CG17612 (uncharacterized protein)
- CG17801 (uncharacterized protein)
- CG17803 (uncharacterized protein)
- CG17806 (uncharacterized protein)
- CG18476 (uncharacterized protein)
- CG18764 (uncharacterized protein)
- CG2202 (uncharacterized protein)
- CG2712 (uncharacterized protein)
- CG2889 (uncharacterized protein)
- CG3032 (uncharacterized protein)
- CG30431 (uncharacterized protein)
- CG31365 (uncharacterized protein)
- CG31388 (uncharacterized protein)
- CG3281 (uncharacterized protein)
- CG43689 (uncharacterized protein)
- CG4424 (uncharacterized protein)
- CG4707 (uncharacterized protein)
- CG4730 (uncharacterized protein)
- CG4854 (uncharacterized protein)
- CG6254 (uncharacterized protein)
- CG6689 (uncharacterized protein)
- CG6813 (uncharacterized protein)
- CG8319 (uncharacterized protein)
- CG8388 (uncharacterized protein)
- ERR (estrogen-related receptor)
- gkt (glaikit)
- Nse4 (Non-SMC element 4)
- Nthl1 (Nth-like DNA glycosylase 1)
- Paris (Parkin Interacting Substrate)
- pic (piccolo)
- TfIIS (RNA polymerase II elongation factor)
- Ublcp1 (Ubiquitin-like domain-containing C-terminal domain phosphatase 1)
- Xpc (Xeroderma pigmentosum, complementation group C)

Genes annotated directly: located in, IEA; ISS (19):
Aatf CG10321 CG10336 CG13481 CG14983 CG17329 CG31441 CG31807 CG33552 CG4318 CG44002 CG4565 CG4820 CG7963 CG9215 mus302 Sesn Ssu72 Zaf1

Shown not to apply (2):
- ect (ectodermal): located in, IDA PMID:2090376
- edl (ETS-domain lacking): is active in, IBA

Complexes and other annotated entities (52):
- ELBA boundary factor complex: located in, IDA PMID:23240086
- NELF negative elongation factor complex: located in, IDA PMID:15741180
- General transcription factor TFIIE complex: located in, IDA PMID:9012800
- CMG helicase complex: located in, IDA PMID:16798881
- DNA-directed RNA polymerase I complex: located in, NAS PMID:33274328
- ATAC histone acetyltransferase complex: located in, IDA PMID:22426530
- CCAAT-binding factor complex: located in, NAS PMID:17216611
- U2 small nuclear ribonucleoprotein auxiliary factor complex: located in, IDA PMID:9632785
- MCM complex: located in, IEA
- Panoramix-induced co-transcriptional silencing complex: located in, NAS PMID:33574069
- Nuclear mitotic cohesin complex: located in, NAS PMID:19308700
- Kinetochore MIS12 complex, Nnf1b variant: located in, NAS PMID:26911623
- Testis-specific meiotic arrest complex: located in, IDA PMID:17403774
- General transcription factor complex TFIIA, TfIIA-S variant: located in, IDA PMID:7958898
- CSL-Notch-Mastermind transcriptional activation complex: located in, NAS PMID:21737682
- Nucleolar ribonuclease P complex: located in, NAS PMID:31287870
- INO80 chromatin remodeling complex: located in, IDA PMID:16618800
- Nuclear origin recognition complex: located in, NAS PMID:25762138
- General transcription factor TFIIF complex: located in, IDA PMID:7596813
- SWR1 chromatin remodelling complex: located in, NAS PMID:32432549
- MRN double-strand break repair complex: located in, IDA PMID:33556205
- drEAM transcriptional repressor complex, Rbf variant: is active in, IC PMID:39514671 | located in, NAS PMID:15545624
- ADA complex: located in, IDA PMID:30715476
- cdm-mago-Y14 complex: located in, NAS PMID:20122403
- Nuclear exosome: located in, NAS PMID:26389589
- DNA-directed RNA polymerase II complex: located in, NAS PMID:33274328
- Kinetochore MIS12 complex, Nnf1a variant: located in, NAS PMID:26911623
- PCNA homotrimer: located in, IMP PMID:10747065
- Nuclear meiotic cohesin complex, SOLO-SUNN variant: located in, NAS PMID:27291057
- FACT complex: is active in, IMP PMID:31242411 | located in, IDA PMID:19605348
- Positive transcription elongation factor B complex: located in, IDA PMID:9593731
- Core mediator complex: located in, NAS PMID:11090137
- drEAM transcriptional repressor complex, Rbf2 variant: located in, NAS PMID:15545624
- Cytoplasmic exosome: located in, NAS PMID:26389589
- ATR-ATRIP DNA damage-sensing kinase complex: located in, NAS PMID:10559981
- DSIF transcription elongation complex: located in, IDA PMID:20534440
- Wnt enhanceosome complex: located in, NAS PMID:28296634
- COMPASS complex: located in, IDA PMID:21694722
- CHRAC chromatin remodeling complex: located in, IDA PMID:11447119
- General transcription factor TFIIH complex: located in, NAS PMID:29664212
- DNA replication factor C complex, elg1 variant: located in, NAS PMID:24204884
- DBF4-dependent Cdc7 kinase complex: located in, NAS PMID:25451925
- Myb-MuvB transcriptional activation complex: located in, NAS PMID:28522430
- cdm-RanGTP complex: located in, NAS PMID:17287812
- Nuclear meiotic cohesin complex, C2M-SA variant: located in, NAS PMID:27291057
- NXF1-NXT1 mRNA nuclear export factor complex: located in, IDA PMID:11780633
- DNA-directed RNA polymerase III complex: located in, NAS PMID:33274328
- PAF1 complex: located in, NAS PMID:29078288
- Elongin transcription elongation complex: located in, NAS PMID:24204884
- Trithorax acetylation complex 1: located in, IDA PMID:14979030
- ACF chromatin remodeling complex: located in, NAS PMID:10385622
- TDRD3-TOP3B type IA topoisomerase complex: located in, NAS PMID:27582462

Identifier: GO:0005634
Synonyms: cell nucleus
Parent terms: is a intracellular membrane-bounded organelle
Child terms with annotated genes: nuclear envelope (170); nuclear microtubule (1); nuclear lumen (1064); nuclear inclusion body (1); germ cell nucleus (23); pronucleus (2); nuclear protein-containing complex (957)
